Kinase: BMPR2 (bone morphogenetic protein receptor type 2)
Organism: Homo sapiens
Source: PTMsigDB
Category: kinase substrate sites from in vitro kinase-to-phosphosite screens

Substrates and sites (6):
- ACTB (actin beta): S365; Y53
- VCP (valosin containing protein): S13
- BMPR2 (bone morphogenetic protein receptor type 2): S681; S375; S515
- ENO1 (enolase 1): T100
- TUBA3D (tubulin alpha 3d): S287
- RPS3 (ribosomal protein S3): S35
